# negative regulation of B cell differentiation

Organism: Mus musculus
Source: Gene Ontology annotations
Aspect: biological process
Evidence codes: IDA direct assay; IEA electronic annotation; IMP mutant phenotype; ISO sequence orthology

Any process that stops, prevents, or reduces the frequency, rate or extent of B cell differentiation.

Genes annotated directly (4):
- Flt3 (FMS-like tyrosine kinase 3): acts upstream of or within, IDA PMID:16618805
- Hmgb3 (high mobility group box 3): acts upstream of or within, IDA PMID:12714519
- Id2 (inhibitor of DNA binding 2): acts upstream of or within, IMP (occurs in spleen; negatively regulates B cell differentiation) PMID:18523151; IMP (occurs in thymus; negatively regulates B cell differentiation) PMID:18523151; IMP (occurs in bone marrow; negatively regulates B cell differentiation) PMID:18523151
- Sfrp1 (secreted frizzled-related protein 1): involved in, IMP PMID:18941195; IEA; ISO

Further genes annotated to more specific terms (1):
- Lilrb4a (leukocyte immunoglobulin-like receptor, subfamily B, member 4A)

Identifier: GO:0045578
Synonyms: down regulation of B cell differentiation; down-regulation of B cell differentiation; downregulation of B cell differentiation; negative regulation of B lymphocyte differentiation; negative regulation of B-cell differentiation; negative regulation of B-lymphocyte differentiation
Parent terms: is a regulation of B cell differentiation; is a negative regulation of lymphocyte differentiation; is a negative regulation of B cell activation
Regulates: negatively regulates B cell differentiation
Child terms with annotated genes: negative regulation of plasma cell differentiation (1)
